Organism: Schizosaccharomyces pombe
Source: Gene Ontology annotations
Aspect: biological process
Evidence codes: IBA biological aspect of ancestor; ISO sequence orthology

Genes annotated directly (3):
- mam4 (protein-S isoprenylcysteine O-methyltransferase Mam4): involved in, IBA
- rce1 (CAAX prenyl protease): involved in, ISO
- cwp1 (geranylgeranyltransferase type 1 alpha subunit Cwp1): involved in, IBA

GO term: peptide pheromone maturation
The generation of a mature, active peptide pheromone via processes unique to its processing and modification. An example of this process is found in Saccharomyces cerevisiae.
Identifier: GO:0007323
Synonyms: pheromone processing
Parent terms: is a protein maturation
